Organism: Homo sapiens
Source: Harmonizome dataset COMPARTMENTS Text-mining Protein Localization Evidence Scores 2025
Set type: cellular component
Association: protein-cellular component associations from automated text-mining of biomedical literature
Measurement: association by text-mining

Genes (274):
CTSC, WFDC12, DLGAP4, PFAS, AKIP1, HAAO, FNDC3A, NKX2-3, TLX1, CHAMP1, ZNF430, KRT86, HOXA1, OTP, ABO, CHRD, HTN3, RHEX, AP1S2, DMKN, PPL, MRAS, PRSS3, KCNF1, TMPRSS7,
FOXJ2, ZNF23, SIX3, FOXB2, FZD5, HRNR, PROC, MSL2, MEOX2, ANXA11, PNLIP, SYT15, DEFB114, LBX2, KIF20A, SAXO1, ST8SIA4, FLII, FOXR1, LTF, ABHD14B, OPN1MW3, SYT16, MSX1, NKX2-4,
DEFB103A, ACBD6, BRD1, RNASE7, HMSD, FOXD4, PRSS58, KIAA0753, FAM13B, DNAH14, RPL21, TINAG, NKX6-3, MAN2C1, ARHGAP5, RSF1, FEZ2, EEF1A2, DNAH9, JUN, FZD9, CLPX, CD300C, FOXI3, FBF1,
PMP2, ETFB, SH3D19, ENKUR, LCE3B, TMEM131, MCM6, EVX2, CYP26A1, DEFB4A, KIF23, SYT8, FOXS1, NKX2-8, TNFSF15, FZD1, REEP5, ACOD1, WAC, FOXR2, LCE3C, LIX1, DLAT, SYT17, WNT16,
FOXD2, FEV, FOXB1, REL, RPTN, RAB33B, ATP4B, SYT10, CA1, PDS5B, ASCL3, PLK4, DDX47, TLX2, DLX4, CST8, SERPINF2, ENDOV, FZD8, F13B, ENTPD2, SYT6, DNAH12, HIBADH, PRAC1,
LZTS1, VBP1, LPA, SYT13, PTRH2, WNT1, GPR88, DNAH3, DNAH6, CPQ, KLK13, SPPL2B, DNAH10, GNLY, RFX4, PIR, PAX2, MEX3B, FETUB, PLA2G2A, GSN, EEF1A1, PGRMC1, PDE9A, CA10,
OLA1, ETFA, MOXD1, CXADR, CMC2, SLC50A1, FOXN4, RHOD, FARP1, DNAH2, DNAH7, DKK4, KLK14, RRM2, BDH2, HOXA7, TBL1X, DNAH17, FOXE3, LPP, DEFB104B, TNFSF10, ARIH2, PUS7, GNPDA1,
NKX3-1, FEN1, EVX1, ISX, MLF1, DEFB104A, BRD8, SELENOM, MIS18BP1, ACAA2, VSX1, AASS, PRKAR2A, SIX5, CHPT1, OMD, KIF20B, WDR20, SPPL2A, CDKN2B, S100A7, GINS1, DKK2, NSUN5, AGPAT3,
HPD, ESYT2, MSX2, SYN3, FGF9, FOXJ1, ISCA2, ITPA, DUSP22, TOP2B, RBL2, LARGE1, SYN2, RNF115, IL6, PLEKHA3, SNIP1, FOXP4, UFL1, ZNF384, CNOT2, WNT2, PRCP, CRIM1, LIPF,
CXCL5, TOP2A, MAN2B1, POU3F4, TBX4, PADI3, PDE2A, ZDHHC4, CD55, MAP4K5, SIX4, DEFA5, FOXK2, SAMHD1, S100A4, ENO1, DNAH1, PSMA2, KLK8, SYT12, SULT1A3, HMCN1, DEFB1, SIX6, PRPS1L1,
PIGK, RBM14-RBM4, PGA5, CENPU, OIP5, SACS, KRT75, FOXM1, FOXF2, TLX3, BRD2, SUMO2, FOXE1, FOXL1, GAA, TXNL4B, ADH7, MSL3, ADH1C, HOXB1, KRT76, CXCL2, PSMB1, RFC4

Set: Mesosome
An intracellular, often complex, membranous structure, sometimes with additional membranous lamellae inside, found in bacteria. They are associated with synthesis of DNA and secretion of proteins. (Gene Ontology, GO_0046868)
Link: http://amigo.geneontology.org/amigo/term/GO:0046868
